GO term: long-chain fatty-acyl-CoA biosynthetic process
Species: Homo sapiens
Database: Gene Ontology annotations
Description: The chemical reactions and pathways resulting in the formation of a long-chain fatty-acyl-CoA any derivative of coenzyme A in which the sulfhydryl group is in a thioester linkage with a long-chain fatty-acyl group. A long-chain fatty acid has an aliphatic tail containing 13 to 22 carbons.
Identifier: GO:0035338
Synonyms: long-chain fatty acyl CoA biosynthetic process; long-chain fatty-acyl-CoA anabolism; long-chain fatty-acyl-CoA biosynthesis; long-chain fatty-acyl-CoA formation; long-chain fatty-acyl-CoA synthesis
Parent terms: is a long-chain fatty-acyl-CoA metabolic process; is a fatty-acyl-CoA biosynthetic process
Aspect: biological process
Evidence codes: IBA biological aspect of ancestor; IEA electronic annotation; TAS traceable author statement

Genes annotated directly (4):
- ACSL5 (acyl-CoA synthetase long chain family member 5): involved in, TAS; IBA
- ACSL1 (acyl-CoA synthetase long chain family member 1): involved in, TAS; IBA; IEA
- ELOVL4 (ELOVL fatty acid elongase 4): involved in, IEA
- ACSL6 (acyl-CoA synthetase long chain family member 6): involved in, TAS; IBA

Genes annotated directly: involved in, TAS; IEA (7):
- ACSL3 (acyl-CoA synthetase long chain family member 3)
- ACSL4 (acyl-CoA synthetase long chain family member 4)
- ELOVL1 (ELOVL fatty acid elongase 1)
- ELOVL3 (ELOVL fatty acid elongase 3)
- ELOVL5 (ELOVL fatty acid elongase 5)
- ELOVL6 (ELOVL fatty acid elongase 6)
- ELOVL7 (ELOVL fatty acid elongase 7)

Genes annotated directly: involved in, TAS (8):
- ACSBG1 (acyl-CoA synthetase bubblegum family member 1)
- ACSBG2 (acyl-CoA synthetase bubblegum family member 2)
- ACSF3 (acyl-CoA synthetase family member 3)
- ELOVL2 (ELOVL fatty acid elongase 2)
- HACD1 (3-hydroxyacyl-CoA dehydratase 1)
- HACD2 (3-hydroxyacyl-CoA dehydratase 2)
- HSD17B12 (hydroxysteroid 17-beta dehydrogenase 12)
- TECR (trans-2,3-enoyl-CoA reductase)
